MP_ABNORMAL_BEHAVIORAL_RESPONSE_TO_MORPHINE
Mus musculus, MSigDB 2026.2.Mm, Mammalian Phenotype Ontology

any anomaly in the behavioral response induced by morphine, such as induced hyperactivity or stereotypic behavior

Exact source: MP:0020159

Members (13):
- Cckbr (cholecystokinin B receptor)
- Cnr1 (cannabinoid receptor 1)
- Drd3 (dopamine receptor D3)
- Il6 (interleukin 6)
- Oprk1 (opioid receptor, kappa 1)
- Oprl1 (opioid receptor-like 1)
- Oprm1 (opioid receptor, mu 1)
- Plat (plasminogen activator, tissue)
- Ppp1r14c (protein phosphatase 1, regulatory inhibitor subunit 14C)
- Ppp1r1b (protein phosphatase 1, regulatory inhibitor subunit 1B)
- Rgs4 (regulator of G-protein signaling 4)
- Tacr1 (tachykinin receptor 1)
- Tamalin (trafficking regulator and scaffold protein tamalin)
